Organism: Mus musculus
Source: CellMarker 2.0
Tissue: Undefined
Condition: normal

Marker genes (4):
- Tnfsf11 (tumor necrosis factor (ligand) superfamily, member 11): experiment (PMID 35358427)
- Bst2 (bone marrow stromal cell antigen 2): experiment (PMID 35358427)
- Ccl21: experiment (PMID 35358427)
- Ccl19 (C-C motif chemokine ligand 19): experiment (PMID 35358427)

Cell type: Fibroblastic reticular cel, Undefined
Papers: Fate mapping and scRNA sequencing reveal origin and diversity of lymph node stromal precursors. Immunity 2022 (PMID 35358427)
